Abnormality of the epiphysis of the femoral head
Homo sapiens, Human Phenotype Ontology gene annotations

Any abnormality of the proximal epiphysis of the femur.

Identifier: HP:0010574
Synonyms: Abnormality of the end part of the innermost thighbone; Abnormality of the proximal femoral epiphysis
Parent terms: is a Abnormal femoral head morphology; is a Abnormal femoral epiphysis morphology
Child terms with annotated genes: Flat capital femoral epiphysis (12); Enlargement of the proximal femoral epiphysis (2); Aplasia/Hypoplasia of the capital femoral epiphysis (19); Irregular capital femoral epiphysis (6); Avascular necrosis of the capital femoral epiphysis (28); Multicentric ossification of proximal femoral epiphyses (1); Proximal femoral epiphysiolysis (8); Wide capital femoral epiphyses (2); Cone-shaped capital femoral epiphysis (2); Early ossification of capital femoral epiphyses (2); Delayed proximal femoral epiphyseal ossification (18)

Genes with this phenotype in their diseases (3):
- UFSP2 (UFM1 specific peptidase 2): Hip dysplasia, Beukes type (ORPHA:2114, very frequent)
- COL2A1 (collagen type II alpha 1 chain): Kniest dysplasia (ORPHA:485, frequent); Spondylometaphyseal dysplasia, Schmidt type (ORPHA:93316, frequent)
- RINT1 (RAD50 interactor 1): infantile liver failure syndrome 3 (OMIM:618641, 3/3)

Further genes annotated to more specific terms (79):
- ACAN (aggrecan)
- ADAMTSL2 (ADAMTS like 2)
- AIFM1 (apoptosis inducing factor mitochondria associated 1)
- ATP7A (ATPase copper transporting alpha)
- B3GALT6 (beta-1,3-galactosyltransferase 6)
- BRF1 (BRF1 general transcription factor IIIB subunit)
- CANT1 (calcium activated nucleotidase 1)
- CCN6 (cellular communication network factor 6)
- CDC6 (cell division cycle 6)
- CHST3 (carbohydrate sulfotransferase 3)
- COG1 (component of oligomeric golgi complex 1)
- COL10A1 (collagen type X alpha 1 chain)
- COL11A2 (collagen type XI alpha 2 chain)
- COL1A1 (collagen type I alpha 1 chain)
- COL1A2 (collagen type I alpha 2 chain)
- COL9A1 (collagen type IX alpha 1 chain)
- COMP (cartilage oligomeric matrix protein)
- CREBBP (CREB binding lysine acetyltransferase)
- CSPP1 (centrosome and spindle pole associated protein 1)
- DNAJC21 (DnaJ heat shock protein family (Hsp40) member C21)
- DUOX2 (dual oxidase 2)
- DUOXA2 (dual oxidase maturation factor 2)
- DVL1 (dishevelled segment polarity protein 1)
- DVL3 (dishevelled segment polarity protein 3)
- DYM (dymeclin)
- EFL1 (elongation factor like GTPase 1)
- EP300 (EP300 lysine acetyltransferase)
- EXT1 (exostosin glycosyltransferase 1)
- EXTL3 (exostosin like glycosyltransferase 3)
- FN1 (fibronectin 1)
- FZD2 (frizzled class receptor 2)
- GLB1 (galactosidase beta 1)
- GNPTG (N-acetylglucosamine-1-phosphate transferase subunit gamma)
- HESX1 (HESX homeobox 1)
- HS2ST1 (heparan sulfate 2-O-sulfotransferase 1)
- IFT140 (intraflagellar transport 140)
- IHH (Indian hedgehog signaling molecule)
- IYD (iodotyrosine deiodinase)
- KIAA0586 (KIAA0586)
- KIF22 (kinesin family member 22)
- LHX3 (LIM homeobox 3)
- LHX4 (LIM homeobox 4)
- MATN3 (matrilin 3)
- MIR140 (microRNA 140)
- NEK9 (NIMA related kinase 9)
- PCNT (pericentrin)
- PEX5 (peroxisomal biogenesis factor 5)
- PIK3C2A (phosphatidylinositol-4-phosphate 3-kinase catalytic subunit type 2 alpha)
- PLOD3 (procollagen-lysine,2-oxoglutarate 5-dioxygenase 3)
- POU1F1 (POU class 1 homeobox 1)
- PROP1 (PROP paired-like homeobox 1)
- RAB3GAP2 (RAB3 GTPase activating non-catalytic protein subunit 2)
- RAD21 (RAD21 cohesin complex component)
- RET (ret proto-oncogene)
- RNU4ATAC (RNA, U4atac small nuclear)
- RSPRY1 (ring finger and SPRY domain containing 1)
- SBDS (SBDS ribosome maturation factor)
- SIL1 (SIL1 nucleotide exchange factor)
- SKIC3 (SKI3 subunit of superkiller complex)
- SLC26A2 (solute carrier family 26 member 2)
- SLC2A10 (solute carrier family 2 member 10)
- SLC39A13 (solute carrier family 39 member 13)
- SLC5A5 (solute carrier family 5 member 5)
- SMARCAL1 (SNF2 related chromatin remodeling annealing helicase 1)
- SRCAP (Snf2 related CREBBP activator protein)
- SRP54 (signal recognition particle 54)
- TBX4 (T-box transcription factor 4)
- TG (thyroglobulin)
- TINF2 (TERF1 interacting nuclear factor 2)
- TONSL (tonsoku like, DNA repair protein)
- TPO (thyroid peroxidase)
- TRAPPC2 (trafficking protein particle complex subunit 2)
- TREX1 (three prime repair exonuclease 1)
- TRPS1 (transcriptional repressor GATA binding 1)
- TRPV4 (transient receptor potential cation channel subfamily V member 4)
- TSHB (thyroid stimulating hormone subunit beta)
- TSHR (thyroid stimulating hormone receptor)
- UNC45A (unc-45 myosin chaperone A)
- WNT5A (Wnt family member 5A)
